Organism: Homo sapiens
Source: Gene Ontology annotations
Aspect: molecular function
Evidence codes: IDA direct assay; IMP mutant phenotype; ISS sequence or structural similarity

Genes annotated directly (4):
- RHAG (Rh associated glycoprotein): enables, IDA PMID:18931342
- SLC7A11 (solute carrier family 7 member 11): enables, IDA (has input hydron; has input L-cystine anion; has input L-glutamate(2-); has output hydron; has output L-cystine zwitterion) PMID:40280132
- NALCN: enables, ISS
- PANX1 (pannexin 1): enables, IMP PMID:16908669

Complexes and other annotated entities (1):
- NALCN channelosome complex: enables, IDA PMID:34929720

Further genes annotated to more specific terms (16):
KCNK1 KCNK10 KCNK12 KCNK13 KCNK15 KCNK16 KCNK17 KCNK18 KCNK2 KCNK3 KCNK4 KCNK5 KCNK6 KCNK7 KCNK9 TMEM175

GO term: leak channel activity
Enables the transport of a solute across a membrane via a narrow pore channel that is open even in an unstimulated or 'resting' state.
Identifier: GO:0022840
Parent terms: is a narrow pore channel activity
Child terms with annotated genes: potassium ion leak channel activity (16)
